regulation of D-glucose import across plasma membrane
Xenopus laevis, Gene Ontology annotations

Any process that modulates the frequency, rate or extent of the import of the hexose monosaccharide glucose into a cell.

Identifier: GO:0046324
Synonyms: regulation of glucose import; regulation of glucose uptake
Parent terms: is a regulation of D-glucose transmembrane transport
Regulates: regulates D-glucose import across plasma membrane
Child terms with annotated genes: negative regulation of D-glucose import across plasma membrane (3)
Aspect: biological process
Evidence codes: ISS sequence or structural similarity

Genes annotated directly (1):
- rtn2.L (reticulon 2 L homeolog): acts upstream of or within, ISS

Further genes annotated to more specific terms (3):
appl2.L, pid1.L, pid1.S
